Term: ICD10:Q784
Species: Homo sapiens
Database: DISEASES (Jensen lab), knowledge channel; confidence from 1 to 5

Genes annotated directly (2):
- IDH2 (isocitrate dehydrogenase (NADP(+)) 2): confidence 5, MedlinePlus
- IDH1 (isocitrate dehydrogenase (NADP(+)) 1): confidence 5, MedlinePlus
